Organism: Homo sapiens
Source: Harmonizome dataset Reactome Pathways 2014
Set type: pathway

Genes (54):
- BCL10 (BCL10 immune signaling adaptor)
- CARD11 (caspase recruitment domain family member 11)
- CHUK (component of inhibitor of nuclear factor kappa B kinase complex)
- IGHE (immunoglobulin heavy constant epsilon)
- IGHV7-81 (immunoglobulin heavy variable 7-81 (non-functional))
- IGKC (immunoglobulin kappa constant)
- IGKV1-5 (immunoglobulin kappa variable 1-5)
- IGKV4-1 (immunoglobulin kappa variable 4-1)
- IGLC1 (immunoglobulin lambda constant 1)
- IGLC2 (immunoglobulin lambda constant 2)
- IGLC3 (immunoglobulin lambda constant 3 (Kern-Oz+ marker))
- IGLC6 (immunoglobulin lambda constant 6)
- IGLC7 (immunoglobulin lambda constant 7)
- IGLV1-36 (immunoglobulin lambda variable 1-36)
- IGLV1-40 (immunoglobulin lambda variable 1-40)
- IGLV1-44 (immunoglobulin lambda variable 1-44)
- IGLV10-54 (immunoglobulin lambda variable 10-54)
- IGLV11-55 (immunoglobulin lambda variable 11-55 (non-functional))
- IGLV2-11 (immunoglobulin lambda variable 2-11)
- IGLV2-18 (immunoglobulin lambda variable 2-18)
- IGLV2-23 (immunoglobulin lambda variable 2-23)
- IGLV2-33 (immunoglobulin lambda variable 2-33 (non-functional))
- IGLV3-12 (immunoglobulin lambda variable 3-12)
- IGLV3-16 (immunoglobulin lambda variable 3-16)
- IGLV3-22 (immunoglobulin lambda variable 3-22)
- IGLV3-25 (immunoglobulin lambda variable 3-25)
- IGLV3-27 (immunoglobulin lambda variable 3-27)
- IGLV4-3 (immunoglobulin lambda variable 4-3)
- IGLV4-60 (immunoglobulin lambda variable 4-60)
- IGLV4-69 (immunoglobulin lambda variable 4-69)
- IGLV5-37 (immunoglobulin lambda variable 5-37)
- IGLV5-45 (immunoglobulin lambda variable 5-45)
- IGLV7-43 (immunoglobulin lambda variable 7-43)
- IGLV7-46 (immunoglobulin lambda variable 7-46)
- IGLV8-61 (immunoglobulin lambda variable 8-61)
- IKBKB (inhibitor of nuclear factor kappa B kinase subunit beta)
- IKBKG (inhibitor of nuclear factor kappa B kinase regulatory subunit gamma)
- LYN (LYN proto-oncogene, Src family tyrosine kinase)
- MALT1 (MALT1 paracaspase)
- MAP3K7 (mitogen-activated protein kinase kinase kinase 7)
- NFKB1 (nuclear factor kappa B subunit 1)
- NFKBIA (NFKB inhibitor alpha)
- PDPK1 (3-phosphoinositide dependent protein kinase 1)
- PRKCQ (protein kinase C theta)
- RASGRP1 (RAS guanyl releasing protein 1)
- RASGRP2 (RAS guanyl releasing protein 2)
- RASGRP4 (RAS guanyl releasing protein 4)
- RELA (RELA proto-oncogene, NF-kB subunit)
- TAB1 (TGF-beta activated kinase 1 (MAP3K7) binding protein 1)
- TAB2 (TGF-beta activated kinase 1 (MAP3K7) binding protein 2)
- TAB3 (TGF-beta activated kinase 1 (MAP3K7) binding protein 3)
- TRAF6 (TNF receptor associated factor 6)
- UBE2N (ubiquitin conjugating enzyme E2 N)
- UBE2V1 (ubiquitin conjugating enzyme E2 V1)

Gene list: FCERI mediated NF-kB activation
Link: http://www.reactome.org/PathwayBrowser/#/R-HSA-2871837
